Transcription factor: Spi1 (Spi-1 proto-oncogene) (part 11 of 11)
Species: Mus musculus
Database: UniBind robust binding sites
Method: ChIP-seq peaks with a well-placed motif match, within 1000 bases of a transcription start site; from most of the collection's experiments

Genes with a site, most supported first, continued:
E430002N23Rik, ENSMUSG00000088818, Gm50076, Gm15328, ENSMUSG00000088350, Garem1, ENSMUSG00000077588, Asxl3, Gm18085, Celf4, Gm18089, ENSMUSG00000117346, Gm24246, Lims2, Snhg4, Dnajc18, ENSMUSG00000091842, Gm50399, E230025N22Rik, Pcdha1, Pcdha3, Pcdha7, ENSMUSG00000073594, Pcdha12, Pcdhb1,
Pcdhb2, Pcdhb7, Gm37446, Pcdhb14, ENSMUSG00000104225, Pcdhga4, Pcdhgb2, Gm24401, Pcdhga8, Gm37165, Gm8302, Gm5820, Pabpc2, Pou4f3, ENSMUSG00000117926, Ppp2r2b, Stk32a, Spink6, Gm50123, Ccdc112, Lvrn, Prr16, ENSMUSG00000095482, ENSMUSG00000118195, Redrum,
ENSMUSG00000092866, ENSMUSG00000105951, Rps2-ps10, ENSMUSG00000102778, Piezo2, Onecut2, ENSMUSG00000118375, Gm50352, ENSMUSG00000118017, Gm50220, ENSMUSG00000118163, Gm37643, Gm50174, Grp, Gm50117, Gm50119, Gm50156, Gm9926, Gm50159, Gm50164, Mc5r, Ccdc68, Gm50219, Gm50261, Dcc,
Gm10532, ENSMUSG00000118294, Gm50360, Gm31933, Katnal2, St8sia5, ENSMUSG00000073532, Gm50284, Gm23895, ENSMUSG00000118301, Gm50193, Hsbp1l1, D330025C20Rik, Gm27239, Gm50414, Gm50292, Gm52988, Gm50437, Gm50413, Gm50417, Gm50420, Gm50421, Gm50386, Gm2141, Gm50383,
Snord3b-ps1, Tmem134, Sptbn2, Gm21844, LOC132660285, ENSMUSG00000098803, Gm50208, ENSMUSG00000088909, Gm25432, Efemp2, Slc22a20, ENSMUSG00000084742, Majin, Gpha2, Gm14965, Gm18842, Mir6991, ENSMUSG00000117937, ENSMUSG00000118345, Slc22a6, Gm25855, Gm25894, Gm50131, Ints5, ENSMUSG00000071640,
Gm50322, ENSMUSG00000064032, Syt7, Cd6, ENSMUSG00000101264, Ms4a14, Or10v5, ENSMUSG00000051548, Gm22272, Or4d10b, Or4z4, Or5an9, Or5an11, Or5b105, Or5b107, Or5b108, Olfr1485-ps1, Gm24124, Gm17068, ENSMUSG00000118270, Gm50183, ENSMUSG00000080783, ENSMUSG00000118150, ENSMUSG00000047168, Aldh1a7,
Gm32750, Gm22144, Pip5k1bos, Gm17800, Pgm5, ENSMUSG00000058927, ENSMUSG00000095097, ENSMUSG00000104890, ENSMUSG00000117720, Gm50378, Gm50379, Kcnv2, Gm35554, ENSMUSG00000100075, Plgrkt, Rpl9-ps6, Gm50257, ENSMUSG00000118260, Gm50173, ENSMUSG00000092994, Cyp26a1, Cep55, ENSMUSG00000069554, Plce1, Cyp2c65,
ENSMUSG00000117785, Morn4, Gm50194, Nkx2-3, Sec31b, Gm35460, ENSMUSG00000117823, Tlx1os, Gm16726, ENSMUSG00000098916, Sorcs1, Ins1, Nrap, Tdrd1, Gm50286, ENSMUSG00000087002, Vax1, Gm50429, Gm19956, ENSMUSG00000095530, ENSMUSG00000105118, ENSMUSG00000096578, Gm4242, ENSMUSG00000117951, ENSMUSG00000081278,
ENSMUSG00000086018, Gm10857, Gm13384, ENSMUSG00000062319, Itih2, ENSMUSG00000083900, Gm36932, ENSMUSG00000102329, Itga8, C1ql3, Gm37356, St8sia6, Slc39a12, Gm13312, ENSMUSG00000087086, Gm13313, Gm13345, Gm13346, ENSMUSG00000083777, ENSMUSG00000098575, Mir3967, ENSMUSG00000085353, ENSMUSG00000081648, Gm13416, Cacna1b,
Nsmf, Mir7664, Entpd8, Noxa1, Sapcd2, Phpt1, ENSMUSG00000082357, Pierce1, Rpsa-ps9, Prrt1b, Gm13547, ENSMUSG00000039798, Gm16323, Gm13442, Gm13412, Gm24165, ENSMUSG00000085987, Cutal, Gm24905, ENSMUSG00000085599, ENSMUSG00000081421, Or1j22-ps1, Or1n2, ENSMUSG00000083431, ENSMUSG00000083815,
ENSMUSG00000064626, Gm13584, Nek6, ENSMUSG00000095278, Gm13452, ENSMUSG00000083240, Lypd6, Gm13495, Rprm, Galnt13, Atp5k-ps4, Gm13532, Gm13533, Dapl1, ENSMUSG00000077464, ENSMUSG00000087794, Fign, Gm13577, Gm13593, Scn9a, ENSMUSG00000087043, Gm37159, Gm37666, Gm13614, Gm37026,
ENSMUSG00000087789, Rps13-ps8, Gm13703, Gm13708, ENSMUSG00000085387, 4930441J16Rik, Hoxd12, Gm28309, Hoxd3, Mir10b, Gm28230, Hoxd4, ENSMUSG00000085015, Hoxd1, Gm14427, ENSMUSG00000082152, Gm13656, Gm14460, Pde1a, ENSMUSG00000082494, ENSMUSG00000077382, Rtn4rl2, Lrrc55, Gm13716, Or5ak22,
Or5ak25, Fads2b, Or5g26, Or5g9, Or5m10, Gm24037, Or8j3, Or8k34-ps1, Or8e1-ps1, Or5t17, ENSMUSG00000081041, Or5i1, Or12e13, Or5d40, Or5d43, Or4p8, Or4c112, Or4c121, Or4c122, Or4a72, Or4b1b, Or4x13, Ckap5, ENSMUSG00000075036, Mdk,
Mir7000, D930015M05Rik, Gm10800, Gm13866, Pamr1, ENSMUSG00000077236, Kcna4, Gm13925, Gm13932, Potefam1, Or4f52, Or4k51, Or4k52, Or4f7, Or4f14, Or4f58, Scg5, Actc1, G630016G05Rik, ENSMUSG00000103562, ENSMUSG00000086462, Tmco5a, Gm13981, ENSMUSG00000081842, Gpr176,
ENSMUSG00000080747, ENSMUSG00000084802, ENSMUSG00000081413, Ppp1r14d, Nusap1, Oip5, Snord3b-ps2, Mapda, Lcmt2, Gm14000, Gm14050, ENSMUSG00000065084, ENSMUSG00000084006, Nphp1, Acoxl, ENSMUSG00000082339, ENSMUSG00000087528, Snord57, Oxt, Adam33, Gm11037, Gm14052, Prokr2, Fermt1, ENSMUSG00000086650,
Plcb4, Pak5, Gm14071, Gm14073, Macrod2, Bfsp1, Ovol2, ENSMUSG00000084837, Insm1, Nkx2-4, ENSMUSG00000080844, Cstdc1, ENSMUSG00000074739, Syndig1, Gm14126, ENSMUSG00000082740, ENSMUSG00000086407, Gm23598, ENSMUSG00000082341, Gm14145, Tcf15, Gm14164, Gm14156, Defb22, Defb29,
Defb19, Defb36, Rem1, 1700030C14Rik, Bpifb4, Bpifa6, Bpifa1, Snta1, ENSMUSG00000085483, ENSMUSG00000084897, Map1lc3a, Trp53inp2, Myh7b, Mmp24, Sack1c, Gm14248, ENSMUSG00000098750, Mtcl2, ENSMUSG00000084113, ENSMUSG00000081740, 2010009K17Rik, Snhg11, Gm14220, Emilin3, Gm14242,
Ptprt, 9430021M05Rik, R3hdml, Wfdc12, Wfdc15b, Svs3b, Matn4, Wfdc2, Eppin, ENSMUSG00000088226, Acot8, Zswim3, ENSMUSG00000086348, Gm14250, AY702102, Bcas1os2, Gm14272, ENSMUSG00000083793, ENSMUSG00000081344, Gm20721, Gm14618, Gm14444, Gm14392, Gm14402, Gm14418,
ENSMUSG00000061897, Gm14293, Mtg2, Hrh3, Gata5, B230312C02Rik, Ntsr1, Bhlhe23, Gm14339, Nkain4, Gm14341, Chrna4, Eef1a2, Pcmtd2, Hnf4g, ENSMUSG00000094830, Zfhx4, Gm38291, Gm7103, Gm5841, 1700003N22Rik, Chmp4c, ENSMUSG00000097790, Ca1, Gm37468,
Gm37836, Gm38154, Bhlhe22, Crh, Gm17771, Cp, ENSMUSG00000087775, ENSMUSG00000103801, Gm37136, Gm37098, Gm37867, Mir551b, ENSMUSG00000102574, ENSMUSG00000069074, Gm38258, ENSMUSG00000102369, Slc7a14, Kcnmb3, ENSMUSG00000077559, ENSMUSG00000098254, 1700017M07Rik, Gm43203, ENSMUSG00000106096, Qrfpr, ENSMUSG00000083388,
Bbs7, Adad1, Gm12534, ENSMUSG00000094007, Gm43414, Rpl31-ps15, Gm26404, ENSMUSG00000087457, 5430434I15Rik, Gm2965, ENSMUSG00000106485, Gm42786, ENSMUSG00000105258, ENSMUSG00000106000, Platr4, Pabpc4l, ENSMUSG00000072387, ENSMUSG00000037910, Gm2328, Gm37498, Gm37399, Gm37203, Gm37261, Gm37465, ENSMUSG00000104339,
Gm38034, Gm37007, Gm42899, Gm6204, ENSMUSG00000105444, Trpc4, Ccna1, 4931419H13Rik, Sohlh2, Mab21l1, Gm42842, Nbea, Gm8177, ENSMUSG00000105021, Gm22491, Arhgef26, ENSMUSG00000103502, Mme, Kcnab1, Gm5847, Gm38233, ENSMUSG00000103620, Ptx3, ENSMUSG00000065245, Gm17402,
Gm18717, Gm23477, Gm38305, Gm20754, Gm37576, ENSMUSG00000103564, Gm38295, Glrb, ENSMUSG00000102514, Rbm46, Snord73b, Gm37876, Gm37025, Gm25167, Lrrc71, ENSMUSG00000092876, Mir3093, Mir9-1, Bglap3, ENSMUSG00000096792, ENSMUSG00000074479, Gm23054, Gm22642, Efna3, Dcst2,
Dcst1, Gm43595, S100a14, Gm42674, S100a7a, ENSMUSG00000105819, ENSMUSG00000106117, ENSMUSG00000082826, Gm52952, Sprr2a3, Gm37377, Lce3a, Lce1m, ENSMUSG00000057829, ENSMUSG00000076037, ENSMUSG00000104229, Gm37001, Rorc, Tdrkh, ENSMUSG00000097515, Gm42463, Riiad1, Gm43773, ENSMUSG00000084058, ENSMUSG00000084846,
Tmod4, ENSMUSG00000106383, Adamtsl4, H3c15, ENSMUSG00000098392, Gm42782, Pdzk1, Gphr, Gm24435, Adam30, Hmgcs2, Gm12440, Gm12441, Gm22341, Gm42717, ENSMUSG00000053957, Vtcn1, Gm43241, Nr1h5, Gm43696, Gm43582, Kcnd3os, Kcnd3, ENSMUSG00000105051, Gm43709,
Cym, Slc6a17, Ahcyl1, Gstm5, 4933431E20Rik, Gstm6, Gstm3, ENSMUSG00000087357, Gpr61, ENSMUSG00000083462, ENSMUSG00000092718, ENSMUSG00000105371, Vav3, Ntng1, Gm19185, ENSMUSG00000045952, Olfm3, Gm43109, Plppr5, Mir137, ENSMUSG00000093000, ENSMUSG00000097311, ENSMUSG00000104178, Gm4332, Mir7657,
Gm43569, Gm43285, Gm43288, Gm9372, Gm42827, ENSMUSG00000105233, Gm42514, C230031I18Rik, Gm42971, ENSMUSG00000088537, ENSMUSG00000105550, Gm43652, Gm43697, Rrh, Cfi, Gm43522, ENSMUSG00000104579, ENSMUSG00000106095, ENSMUSG00000097761, ENSMUSG00000106313, Cxxc4, ENSMUSG00000104530, Tacr3, Gm18546, ENSMUSG00000105981,
ENSMUSG00000104710, 1110002E22Rik, Adh6b, Adh4, 4930425O10Rik, Gm43826, Bmpr1b, Mir6381, ENSMUSG00000105317, Gm43446, ENSMUSG00000064960, Rpl9-ps8, ENSMUSG00000106089, Gm10288, Ttll7, ENSMUSG00000103334, Gm43575, Gm26468, Gm43618, Gm43617, ENSMUSG00000084343, Gm43857, Ak5, Slc44a5, Gm37890,
Mir186, ENSMUSG00000099186, Gm24125, Sdr16c5, Gm11781, Gm11797, Gm11803, Gm11801, ENSMUSG00000092724, Gm24152, Mir3471-1, Rps11-ps3, Mir684-2, Gem, ENSMUSG00000080663, Gm11839, Gm11846, Necab1, ENSMUSG00000083572, ENSMUSG00000082320, ENSMUSG00000089090, ENSMUSG00000088809, Klhl32, ENSMUSG00000081985, Gm136,
ENSMUSG00000094959, ENSMUSG00000095871, Mir5123, Gm22888, Gm24837, Spmip6, Fam219aos, ENSMUSG00000087623, Spata31f3, Fam221b, Tmem8b, Or13c7b, Mir5120, ENSMUSG00000086211, ENSMUSG00000102880, 5730488B01Rik, Gm12678, Gm12493, Frmpd1os, ENSMUSG00000083541, Gm22055, Gm12411, Gabbr2, Galnt12, Msantd3,
Plppr1, Gm23043, ENSMUSG00000082267, Gm12466, Gm12475, Tal2, Gm22150, Gm12519, Actl7b, ENSMUSG00000080370, Ctnnal1, Gm12537, Gm12538, Gm12579, ENSMUSG00000086470, Rpsa-ps11, Mup-ps26, Mup18, ENSMUSG00000081053, Hdhd3, Gm11209, Gm24234, Tnc, Trim32, Astn2,
ENSMUSG00000085627, Gm11250, Rasef, Frmd3, Dmac1, B230208B08Rik, Lurap1l, ENSMUSG00000099273, Gm25899, Gm27046, ENSMUSG00000077597, Acer2, Ifna14, Dmrta1, Gm12635, ENSMUSG00000081876, Mir6402, Tek, ENSMUSG00000085377, ENSMUSG00000085835, Cyp2j13, Nfia, ENSMUSG00000081096, L1td1, I0C0044D17Rik,
ENSMUSG00000070891, ENSMUSG00000092763, Raver2, Mir101a, Gm12798, ENSMUSG00000089446, Lepr, C130073F10Rik, Insl5, Gm12718, ENSMUSG00000083780, ENSMUSG00000081189, Pcsk9, Gm53010, Gm12744, Ssbp3, Gm12850, Gm12899, ENSMUSG00000028612, Echdc2, Rab3b, Dmrta2, ENSMUSG00000084415, ENSMUSG00000080142, Ccdc17,
ENSMUSG00000086417, Rpl36-ps8, Ptch2, ENSMUSG00000083446, B4galt2, Gm12841, 2610528J11Rik, Or13p10, Or13p8, Lao1, Gm12957, Guca2a, Guca2b, LOC139428847, Kcnq4, ENSMUSG00000081423, ENSMUSG00000064547, Gm12883, Gm12901, 1700021L23Rik, ENSMUSG00000084757, Gm32371, ENSMUSG00000094403, ENSMUSG00000087394, Ago4,
Hpca, Fndc5, Tssk3, Tinagl1, ENSMUSG00000093793, ENSMUSG00000095119, ENSMUSG00000086548, Oprd1, Rab42, Gm17300, Cd164l2, Ncmap, ENSMUSG00000088179, ENSMUSG00000085833, Ldlrad2, Rap1gapos, 1700095J12Rik, ENSMUSG00000098364, Pla2g2c, Gm13030, Rnf186, Klhdc7a, Mir2139, Gm9867, Clcnkb,
Gm13053, ENSMUSG00000081227, Oog3, Gm13118, Gm13126, ENSMUSG00000070610, AAdacl4fm3, Gm13024, Smarca5-ps, ENSMUSG00000082334, ENSMUSG00000081595, Gm13245, Gm21411, Zfp989, ENSMUSG00000082248, ENSMUSG00000096440, ENSMUSG00000081179, ENSMUSG00000083642, ENSMUSG00000083473, Draxin, Fbxo44, Fbxo2, Gm23318, ENSMUSG00000086606, Rbp7,
Tmem201, Gm13067, Mir34a, Gm37795, Slc2a5, ENSMUSG00000087094, Per3, Chd5, Ajap1, BC039966, Gm26036, Arhgef16, Ttc34, Gabrd, 5830444B04Rik, ENSMUSG00000082429, Mir200a, Mir200b, Gm42435, 1700109H08Rik, Mterf1a, ENSMUSG00000104656, Gm43112, Steap2, Gm5714,
Gm42684, Gm17936, Gm31831, Speer1f, Gm43519, Gm42448, Speer4e2, Speer8-ps1, Gm21999, Gm21009, Gm43216, Gm43214, Slc26a5, ENSMUSG00000105766, Nup42, Kcnh2, ENSMUSG00000086769, ENSMUSG00000088842, Gm18343, ENSMUSG00000104651, ENSMUSG00000105422, Htr5a, Shh, Gm43161, Rnf32,
Mir1960, Drc1, Kcnk3, Tcf23, ENSMUSG00000107265, Krtcap3, Fndc4, ENSMUSG00000107078, ENSMUSG00000107211, Gm2420, Spon2, Mir7024, Cfap99, Gm43458, Gm42559, Gm42560, Dok7, 4931431C16Rik, Gm42506, Wfs1, ENSMUSG00000088707, LOC139432821, Evc, Gm20052, Gm42858,
Gm25377, 4930513D17Rik, Gm42528, Gm42552, Gm43023, Gm5292, Gm43508, ENSMUSG00000105224, Gm43367, Gm42616, C130083M11Rik, Lgi2, 5033403H07Rik, ENSMUSG00000083902, Gm42977, Gm42486, Gm6632, Gm23331, Gm43753, ENSMUSG00000090138, Gm22559, ENSMUSG00000097668, Fam114a1, Mir574, Gm42728,
ENSMUSG00000084108, Gm16273, Apbb2, Gm43280, Bend4, ENSMUSG00000106832, C330024D21Rik, Gm23605, Gm43229, Gm42887, ENSMUSG00000107291, Zar1, Gm5297, Cwh43, Rasl11b, Gm15982, ENSMUSG00000106831, Nmu, Gm42665, Gm43232, ENSMUSG00000104537, Gm43564, Gm42621, Jchain, Afm,
Cxcl5, Gm43599, Gm6450, ENSMUSG00000107092, Gm24623, Gm2861, Naa11, ENSMUSG00000097516, Gm8041, Cfap299, Bmp3, ENSMUSG00000089062, Tmem150c, Gm9932, ENSMUSG00000098396, Plac8, Gm15777, Gm20484, Gm43272, ENSMUSG00000092354, Mapk10, 4930429D17Rik, 1700021F02Rik, ENSMUSG00000106392, ENSMUSG00000099061,
Gm29464, ENSMUSG00000088602, ENSMUSG00000106554, Gm8145, Ube2d2b, Gm42518, Cplx1, Vmn2r16, ENSMUSG00000094409, ENSMUSG00000087722, Gm32996, Ulk1, Gm43676, Miat, ENSMUSG00000099010, Gm43759, ENSMUSG00000093637, Sez6l, ENSMUSG00000105735, Gm30529, 1700095B10Rik, Crybb3, ENSMUSG00000105031, Mir7027, Gm13823,
Hnf1a, ENSMUSG00000107054, Rpl37rt, Cabp1, 4930401G09Rik, A930005G22Rik, Gm42471, Tmem233, ENSMUSG00000086945, Hspb8, Fbxo21, ENSMUSG00000088085, Gm42545, Gm43788, ENSMUSG00000085708, Lhx5, Lhx5as1, Sds, Gm15690, Gm43068, Gm42829, Gm15857, Gm43133, Hcar1, ENSMUSG00000105875,
Gm37939, ENSMUSG00000082402, Tctn2, Gm42839, Tmem132c, Fzd10os, Fzd10, Adgrd1, ENSMUSG00000060419, Mmp17, Gm23245, Gm42467, Galnt17, Gm28616, ENSMUSG00000088123, ENSMUSG00000076320, ENSMUSG00000072573, Gm25492, Mir7033, Ccl26, Zp3, Upk3bl, ENSMUSG00000086220, Col26a1, Serpine1,
Ache, Gm42456, Sp110-ps2, ENSMUSG00000105787, Mir106b, Mir93, ENSMUSG00000089783, Gm43645, ENSMUSG00000092916, Mir7037, Gm42805, ENSMUSG00000104683, Gm43557, Zfp853, Gm43397, Gm43398, Gm42504, Ankrd61, ENSMUSG00000075569, Tmem130, Gm27033, Gm42883, ENSMUSG00000092764, Tex26, ENSMUSG00000080002,
4930500F04Rik, Rxfp2, Zar1l, ENSMUSG00000106692, ENSMUSG00000106759, ENSMUSG00000094571, Gm43198, Calcr, Col1a2, Gm43921, Pdk4, ENSMUSG00000093675, Dlx6os1, ENSMUSG00000098326, Gm27190, ENSMUSG00000099178, Gm8676, Rnps1-ps, ENSMUSG00000089890, Gm16043, Gm6578, Vwde, Wnt2, 4930524B17Rik, Cped1,
ENSMUSG00000096079, ENSMUSG00000096721, Aass, Gm5989, Gm8950, Gm20706, Lmod2, Gm42856, Gm22267, Gm24443, ENSMUSG00000107127, Gm42801, Prrt4, ENSMUSG00000107012, ENSMUSG00000065343, ENSMUSG00000087846, Podxl, Gm14547, Slc13a4, ENSMUSG00000029837, ENSMUSG00000107035, ENSMUSG00000080242, Tmem213, Atp6v0a4, D630045J12Rik,
ENSMUSG00000106836, Gm23010, Gm42963, Gm25402, ENSMUSG00000091313, Gm26833, Gm4744, Gm49885, Trbv19, Gm37301, ENSMUSG00000104513, Trbj1-3, Trbj1-4, Trbj1-5, Trbj1-6, Trbj1-7, Trbj2-1, Trbd2, Trbj2-2, Trbj2-3, Trbj2-4, Sofu1, Clcn1, Gm44284, Tas2r143,
ENSMUSG00000107986, Or2f2, Or13m2, ENSMUSG00000108193, Gm43872, Gm43883, ENSMUSG00000107853, Gm44282, Zfp786, Gm44041, ENSMUSG00000108275, Zfp775, Gm44764, Gm10242, Aoc1l1, ENSMUSG00000107758, ENSMUSG00000107990, Stk31, Mir6371, Gm8039, Gm3017, ENSMUSG00000107993, Mir148a, Rps19-ps14, Hoxa2,
Hoxaas2, Gm15050, ENSMUSG00000085696, 5730596B20Rik, Hoxa6, Hoxa9, Hoxa13, Evx1os, ENSMUSG00000059159, Gm24355, Cpvl, Fkbp14, Gm24230, Neurod6, ENSMUSG00000096087, Gm44049, ENSMUSG00000071419, ENSMUSG00000093560, Gm45061, ENSMUSG00000096371, Gm43897, Gm3549, Qrfprl, Vmn1r33, Vmn1r-ps24,
Vmn1r38, Gm9794, Gm8574, Igkv14-134-1, Igkv9-120, ENSMUSG00000106630, Igkv15-103, Igkv1-99, Igkv4-90, Gm42924, Igkv13-76, Igkv4-74, Igkv4-69, Igkv4-68, Igkv4-57-1, Igkv5-40-1, Igkv18-36, Gm43586, Igkv6-29, Igkv3-10, Igkv3-7, Igkv3-4, Igkv3-2, Gm44130, Gm44194,
ENSMUSG00000108344, Gm18402, ENSMUSG00000093964, ENSMUSG00000107830, Lrrtm1, Gm44437, Gm5576, Reg1, ENSMUSG00000107498, Eva1a, Gm44287, ENSMUSG00000088031, Ankrd53, 1700124L16Rik, Gm43955, Gm5878, Gm22893, Fbxo41, Egr4, Figla, Gm44090, Gm44153, Antxr1, Gm44414, Mir6376,
ENSMUSG00000047046, Gm44005, Vmn1r49, Gm20426, Gm44117, Hdac11, Fbln2, Gm45828, Gm44095, Gm15737, Tafa1, Gm26011, Tafa4, Gm44102, Gm44104, Gm26748, Gm44169, Gm44101, Gm4605, ENSMUSG00000099205, Lhfpl4, Cpne9, Fancd2os, ENSMUSG00000097671, Slc6a11,
Syn2, ENSMUSG00000097486, Gm44103, Or6d12, Eif4a3l2, Tmem72, ENSMUSG00000090549, Gm45083, ENSMUSG00000082791, ENSMUSG00000093079, Ankrd26, Gm44317, B4galnt3, Gm20692, Mug5, A2ml1-ps, Rps27a-ps3, ENSMUSG00000107552, C1ra, Tuba3a, Vwf, Kcna1, Gm26673, ENSMUSG00000106898, Gm4968,
9330102E08Rik, Gm44371, ENSMUSG00000098268, Gm43914, Gm15854, Klra9, Klra1, Gm44118, Gm21940, Tas2r130, ENSMUSG00000094750, Kap, Gm43968, Gm44448, ENSMUSG00000108196, Gm44238, Gm22881, Gm34391, Pbp2, Gm14329, Eif4a3l1, Ube2q2l, Gm44401, Gucy2c, Lmo3,
Pik3c2g, ENSMUSG00000107572, Gm11077, Gm43958, ENSMUSG00000088239, Iapp, Tuba3b, Gm44086, Gm7571, Far2, ENSMUSG00000086777, ENSMUSG00000063171, ENSMUSG00000095288, ENSMUSG00000107526, ENSMUSG00000082072, Ndufa3, Ncr1, Brsk1, Gm24537, Cox6b2, Nat14, Rfpl4, Vmn1r55, Gm20399, Or10am5,
Zim1, Gm45617, Gm45616, ENSMUSG00000082872, Vmn2r53, Gm4247, Vmn1r88, Kat6b-ps1, Ehd2, Gm45510, ENSMUSG00000065893, Gm17826, Gm44589, Dact3, 9330104G04Rik, Gng8, Psg16, Gm7287, Gm45150, Gm9521, Mill1, Ppm1n, Ercc2, Mir343, Klc3,
Gm16175, ENSMUSG00000090075, Igsf23, Vmn1r125, Vmn1r167, Vmn1r171, Vmn1r177, V1rd19, Vmn1r183, ENSMUSG00000088354, Zfp428, Lypd11, Mir6537, 9130221H12Rik, Tmem91, Tgfb1, Cyp2s1, Gm46015, ENSMUSG00000108415, Cyp2b10, ENSMUSG00000108413, ENSMUSG00000087371, Ttc9b, Gm44684, Gm55488,
Selenov, Dll3, Gm44709, Lrfn1, Acp7, Ccer2, Lgals4, Gm26604, Gm16282, Gm17199, Gm26810, ENSMUSG00000093571, Lrfn3, Aplp1, Nphs1, Kirrel2, Nphs1os, ENSMUSG00000109102, ENSMUSG00000100029, Scgb2b13-ps, Gm12781, Slc7a10, Lrp3, Wdr88, Tdrd12,
Gm29129, Gm37827, ENSMUSG00000108507, Gm44573, Gm26327, Gm28307, ENSMUSG00000092505, Zfp977, LOC115486519, ENSMUSG00000092191, ENSMUSG00000093639, Gm38999, Lim2, Iglon5, Gm44945, Klk1b10-ps, Gm45127, ENSMUSG00000108322, Gm44646, Mybpc2, Gm44832, ENSMUSG00000109198, Pth2, Trpm4, 0610005C13Rik,
ENSMUSG00000109673, Kcnj11, Gm45474, Gm9717, Mrgprx1, Slc6a5, Gm45001, Nipa1, Gabra5, Gabrb3, Gm44936, Gm18453, Gm44562, ENSMUSG00000096302, Gm18129, Gm22494, Chrna7, Gm44627, Trpm1, Gm44722, Apba2, Gm44794, Tjp1, Gm45213, Snrpa1,
Aldh1a3, Gm44754, ENSMUSG00000109039, Gm45098, Gm17909, ENSMUSG00000097981, ENSMUSG00000086628, Gm38584, Gm29683, Gm44808, 4930441H08Rik, Rgma, Gm44645, Gm44553, Gm10619, ENSMUSG00000108448, Gm7580, 0610006L08Rik, Acan, Gm26633, ENSMUSG00000089453, Rlbp1, ENSMUSG00000108506, Gm26646, ENSMUSG00000077059,
ENSMUSG00000091989, Rpl7a-ps9, Gm45867, ENSMUSG00000089111, Sh3gl3, Gm45089, Gm44916, Gm22934, Cfap161, Gm44993, Ctxnd1, Vmn2r69, Vmn2r74, Vmn2r-ps85, Folh1, Gm25345, Me3, Gm45222, Gm45220, Gm44681, Gm45131, Gm45199, Gm45037, Aqp11, Gm44978,
Thap12, Gm23479, Klhl35, Or2at4, Gm45209, Gm45070, Mir139, Art2a, Chrna10, Or51l14, Or52ae7, Or51k2, Or51a43, Olfm5, Or52d3, Gm45272, Gm45885, Cckbr, Cavin3, Gm45667, ENSMUSG00000086414, ENSMUSG00000095649, ENSMUSG00000108862, Or10a4, Or2d2b,
Gm45868, Gm44773, Gm18944, Gm6007, Trim66, Scube2, Irag1, ENSMUSG00000077902, Parva, 4930543E12Rik, Pth, Gm45614, Spon1, Calca, ENSMUSG00000077644, ENSMUSG00000108359, Tmc7, Gm45236, Gm26147, Gpr139, Gp2, Gm44588, Abca14, ENSMUSG00000109578, E130201H02Rik,
Gm45137, Gm44901, Gga2, Plk1, ENSMUSG00000086942, ENSMUSG00000108708, Gm21957, Gsg1l, ENSMUSG00000108357, Doc2a, Gm44735, Gm44939, Gm45184, Gm39090, ENSMUSG00000108608, ENSMUSG00000108540, Cdcp3, Hmx3, Cpxm2, Gm15677, Nkx1-2, Lhpp, Tex36, ENSMUSG00000110026, ENSMUSG00000081431,
Adam12, D7Ertd443e, Gm9333, Insyn2a, Gm45278, Jakmip3, Adgra1, Caly, Fuom, Mtg1, Scart1, Or13a18, Gm15542, Nlrp6, Lmntd2, B230206H07Rik, Snora52, Polr2l, Brsk2, ENSMUSG00000109958, Krtap5-26, Krtap5-2, ENSMUSG00000066101, Krtap5-3, Krtap5-5,
Krtap5-20, ENSMUSG00000089731, Gm33148, Igf2os, Ascl2, Gm38321, Mir6404, ENSMUSG00000073778, Ano1, Gm44930, Fgf4, Fgf15, Smim38, Mrgprd, Gm44775, Pcp2, ENSMUSG00000084633, Rprl3, Gm7389, Gm45048, Cd209f, ENSMUSG00000109448, ENSMUSG00000109055, Rpl21-ps14, Gm2734,
Gm45160, Gm31135, ENSMUSG00000108941, Gm45074, Efnb2, ENSMUSG00000040467, Myo16, Rps16-ps3, Col4a1, Col4a2, Tex29, Gm33175, ENSMUSG00000089234, ENSMUSG00000047935, Spaca7, Gm15347, ENSMUSG00000086770, Gm15349, Mir7065, Grk1, Upf3a, Gm24698, ENSMUSG00000104767, Coprs, Gm26184,
ENSMUSG00000084945, Gm45678, ENSMUSG00000109757, Gm24469, ENSMUSG00000110530, Spag11b, Gm45826, Gm45754, Gm7807, Defb52, Defa39, ENSMUSG00000095507, Defb11, Gm36879, Ckap2, Gm15346, Gm45164, Ido2, Gm45528, Gm39147, ENSMUSG00000109603, Gm19164, Adgra2, ENSMUSG00000097262, Gm45266,
Gm45861, 4933433F19Rik, Pofut3, Erhrt-ps, Mboat4, Gm45269, Mir6395, Gm34533, Lrp13, Cldn23, Gm3433, Zfp148-ps1, ENSMUSG00000109789, Pdgfrl, Gm19855, Sorbs2os, Ccdc110, Gm45255, ENSMUSG00000110246, ENSMUSG00000109897, Asb5, Spata4, ENSMUSG00000089708, ENSMUSG00000084498, Hand2,
ENSMUSG00000109899, ENSMUSG00000110381, Gm45485, Gm16178, Anxa10, Sgo2b, Cpe, Gm45345, Gm10663, ENSMUSG00000092842, ENSMUSG00000109620, Npy5r, Gm24677, Sh2d4a, Ints10, ENSMUSG00000110538, Gm45850, ENSMUSG00000110434, Cope, Ddx49, Crlf1, Rex1bd, Mir7067, Insl3, Gm45694,
Or2z8, Gm39197, Hmgn2-ps, ENSMUSG00000079011, Isx, Gm45288, Gm47209, Gm18212, Clgn, 1700067K01Rik, Rln3, Mir7069, ENSMUSG00000118643, Gm45317, ENSMUSG00000109754, Cbln1, Gm2694, Tox3, Gm45639, Gm45638, ENSMUSG00000105321, Gm45641, Gm45294, ENSMUSG00000110216, Irx6,
Capns2, ENSMUSG00000080613, Slc6a2, Gm30132, Pllp, ENSMUSG00000110577, Gm45762, Cdh8, A330008L17Rik, Gm45277, Gm8748, ENSMUSG00000110642, Gm45877, Cmtm4, Ces2b, Ces2c, ENSMUSG00000089748, Gm45724, Gm24629, Elmo3, ENSMUSG00000110686, Enkd1, 4933405L10Rik, Dpep3, Gm10629,
Cdh3, Tango6, ENSMUSG00000110528, Marveld3, Calb2, ENSMUSG00000105825, Il34, ENSMUSG00000085068, Gm26132, Clec18a, Ctrb1, Bcar1, ENSMUSG00000110435, ENSMUSG00000110476, ENSMUSG00000110709, ENSMUSG00000074072, ENSMUSG00000110494, Cdh13, Slc38a8, Gm26537, Gm28324, Mir7237, Gm45842, Dbndd1, ENSMUSG00000096170,
ENSMUSG00000089745, A730098A19Rik, Map3k21, Gucy1a2, ENSMUSG00000110644, Gm9662, Mmp27, Mmp7, 1700128F08Rik, Mir1899, Trpc6, Mir6237, Gm47318, Kdm4dl, ENSMUSG00000082564, ENSMUSG00000059658, Gm16302, ENSMUSG00000111405, ENSMUSG00000105805, ENSMUSG00000111743, Gm19178, Or7g17, Or7g19, ENSMUSG00000110671, Or7g35,
Gm45730, Gm7769, Gm45699, Or7e170, Gm45815, Gm48729, Gm23008, Ap1m2, Mir1946b, ENSMUSG00000099192, Kank2, Cnn1, Gm16164, Gm47638, Gm3028, Gm18377, ENSMUSG00000088731, Gm10181, Gm8031, Gm18891, Gm8049, B3gat1, Gm18585, Ntm, Gm31013,
Gm7244, Gm8162, Tmem45b, Gm32171, Gm37758, Gm25439, ENSMUSG00000089465, Fez1, Robo3, Gm47963, Esam, Or8a1b, Or8b12b, Or8b41, Or8c13, Or8b42, Or8b1c, Or8b51, Gm49385, Or8b53, Or8b56, Gm20953, ENSMUSG00000111622, Or8g31, Or8g33,
Or10d5, Or10d5b, Or10g6, Or10s1, Or8b57, Or4d5, Scn3b, Gm5055, ENSMUSG00000097205, Gm48277, Gm16095, Gm18586, 1700063D05Rik, Gm48742, Gm35835, ENSMUSG00000111726, Pou2f3, Trim29, ENSMUSG00000110808, ENSMUSG00000111415, C1qtnf5, Gm20444, Mir7085, Gm22540, Gm47204,
Gm30671, Treh, Smim35, Gm48135, Dscaml1, 4833428L15Rik, Gm24646, Tagln, ENSMUSG00000074373, Apoa5, Htr3b, ENSMUSG00000110916, Gm25562, Gm47957, Cib2, Crabp1, Chrna3, Gm47886, Gm47887, Gm5917, Ube2srt, ENSMUSG00000074280, ENSMUSG00000111414, Stra6, Rps11-ps1,
Gm47676, Gm22099, Thsd4, ENSMUSG00000111169, Gm34105, Gm47262, ENSMUSG00000088986, ENSMUSG00000111232, ENSMUSG00000111297, Gm6257, 1700055C04Rik, Igdcc4, Ubap1l, Rasl12, Fbxl22, ENSMUSG00000089450, Gm19987, ENSMUSG00000111621, Gm47203, Fam81a, Gm24257, Lipc, Cgnl1, Gm38057, Gm18821,
Gm25045, Unc13c, Gm48789, ENSMUSG00000098232, ENSMUSG00000093025, Gm47829, Gcm1, Cd109, Gm46138, ENSMUSG00000086608, Gm48387, Gm27216, Gm2109, Elovl4, Gm48811, Gm48833, Gm18766, Gm28231, Gm9775, Gm37477, Gm25417, Plod2, B430319G15Rik, Pcolce2, Gm16127,
Gm28924, ENSMUSG00000099049, Trim42, E330023G01Rik, Prr23a1, Prr23a2, Gm47199, 1600029I14Rik, A4gnt, Sox14, ENSMUSG00000099631, ENSMUSG00000100563, Gm24338, Gm28979, ENSMUSG00000057710, Gm37945, Gm17950, Gm36957, Gm47468, Srprb, Bfsp2, Gm29154, Gm28548, Gm5621, Gm38314,
Col6a4, Gm29208, Pcbp4, ENSMUSG00000088317, Dock3, ENSMUSG00000092963, 6430571L13Rik, Cacna2d2, Gm17141, Slc38a3, Mst1r, ENSMUSG00000103658, Rps2-ps11, 1700102P08Rik, Lamb2, Gm23034, Ucn2, Pfkfb4, Gm38004, Gm43089, Fbxw26, Fbxw27, Mir6236, Gm42763, Dclk3,
Gm43236, Stac, ENSMUSG00000111364, ENSMUSG00000111197, ENSMUSG00000088713, Gm15566, ENSMUSG00000111816, Entpd3, Gm47069, Zbtb47, Hhatl, Cyp8b1, Gask1a, Gm35501, ENSMUSG00000088086, ENSMUSG00000097322, ENSMUSG00000111163, ENSMUSG00000058922, ENSMUSG00000091661, ENSMUSG00000110834, Gm26618, 2010204K13Rik, Gm14703, Ccdc120, Eras,
Gata1, Lancl3, Gm14862, Gm14863, Tspan7, ENSMUSG00000081461, Gm9432, Maoa, Chst7, Timp1, Gm5124, ENSMUSG00000088701, ENSMUSG00000081064, Klhl13, Gm14523, Zcchc12, Akap17b, Rhox7a, Rhox7b, Gm14566, ENSMUSG00000104879, Zdhhc9, Gpr119, Arhgap36, Or11n2,
ENSMUSG00000083399, ENSMUSG00000081188, Gpc4, Gpc3, Gm14585, Rtl8c, Zfp36l3, 3830403N18Rik, ENSMUSG00000082253, Zfp449, Smim10l2a, Gm2155, Fhl1, ENSMUSG00000093905, Hapstr2, Ldoc1, ENSMUSG00000082965, Gm8260, Slitrk4, Slitrk2, ENSMUSG00000096628, Aff2, Gm14705, ENSMUSG00000086989, Gm14725,
Mamld1, ENSMUSG00000109025, Pnma3, Atp2b3, Dusp9, Slc6a8, Plxna3, Gm8617, ENSMUSG00000083736, ENSMUSG00000084202, Gm14748, Gm8770, Cfap47, Gm8844, ENSMUSG00000083253, Apoo, Eda2r, Nalf2, Otud6a, Awat1, ENSMUSG00000081886, Gm614, ENSMUSG00000084197, 8030474K03Rik, ENSMUSG00000084142,
Dmrtc1a, Tsix, Xist, Zcchc13, Magee1, 5330434G04Rik, Gm23656, Gm24622, Tbx22, ENSMUSG00000081748, ENSMUSG00000083210, ENSMUSG00000082189, Pou3f4, Rps6ka6, Tex16, Gm6427, ENSMUSG00000081978, Gm23277, Cldn34c4, Gm7781, Sytl4, Tmem35a, Taf7l, ENSMUSG00000085226, Armcx6,
Arxes2, Plp1, ENSMUSG00000084086, Gm15040, Pwwp3b, Trap1a, ENSMUSG00000083646, Vsig1, Col4a6, Irs4, ENSMUSG00000086426, ENSMUSG00000082291, Gm4995, Gm23325, Rtl4, Gm15062, ENSMUSG00000084061, Luzp4, Gm15099, ENSMUSG00000081928, Tro, Gm15138, Rpl7a-ps12, Rps7-ps3, Gm5396,
Gm15172, Gm8644, Cnksr2, Map7d2, ENSMUSG00000082810, Nhs, ENSMUSG00000088709, Ca5b, Gpm6b, ENSMUSG00000085880, Tlr7, Gm15239, ENSMUSG00000089434, Kdm5d, Uty, ENSMUSG00000101059
